PD128853
Homo sapiens, Probes & Drugs

Targets (7):
- DRD1 (dopamine receptor D1): biochemical pActivity 7.05
- HTR2A (5-hydroxytryptamine receptor 2A): biochemical pActivity 5.96
- HTR2C (5-hydroxytryptamine receptor 2C): biochemical pActivity 5.96
- HTR1A (5-hydroxytryptamine receptor 1A): biochemical pActivity 6.0
- ADRA2A (adrenoceptor alpha 2A): biochemical pActivity 7.11
- DRD2 (dopamine receptor D2): biochemical pActivity 7.05
- HTR2B (5-hydroxytryptamine receptor 2B): biochemical pActivity 5.96
